Relations of Homo sapiens SNAPIN in curated interaction databases, through Pathway Commons

SNAPIN interacts with ABI2 (IntAct/BioGRID) [PMID 32296183]; ACTN2 (IntAct/BioGRID) [PMID 23414517]; ANGPT4 (BioGRID) [PMID 33961781]; ATG14 (BioGRID) [PMID 22797916]; ATP1A1 (IntAct/BioGRID) [PMID 23414517]; BANP (IntAct/BioGRID) [PMID 32296183]; BCAS4 (IntAct/BioGRID) [PMID 26186194, 28514442, 33961781]; BFSP1 (IntAct/BioGRID) [PMID 32296183]; BFSP2 (IntAct/BioGRID) [PMID 32296183]; BIN1 (IntAct/BioGRID) [PMID 23414517]; BLOC1S1 (BIND/IntAct/BioGRID/HPRD) [PMID 15102850, 22203680, 32296183, 33961781]; BLOC1S2 (BIND/IntAct/BioGRID/HPRD) [PMID 12191018, 15102850, 22203680, 23414517, 26344197, 32296183]; BLOC1S3 (IntAct/BioGRID/HPRD) [PMID 12191018, 15102850, 22203680]; BLOC1S4 (BIND/IntAct/BioGRID/HPRD) [PMID 12191018, 15102850, 22203680]; BLOC1S5 (IntAct/BioGRID/HPRD) [PMID 12191018, 15102850, 22203680, 33961781]; BLOC1S6 (IntAct/BioGRID/HPRD) [PMID 12191018, 15102850, 22203680, 33961781]; BNIPL (BioGRID) [PMID 21988832]; BORCS6 (IntAct/BioGRID) [PMID 26186194, 28514442, 33961781]; BORCS7 (BioGRID) [PMID 33961781]; BORCS8 (BioGRID) [PMID 33961781]; BRK1 (BioGRID) [PMID 33961781]; C20orf202 (IntAct/BioGRID) [PMID 32296183]; CAPN10 (BIND) [PMID 15635093]; CCDC102B (IntAct/BioGRID) [PMID 32296183]; CCNH (IntAct) [PMID 32296183].
SNAPIN interacts with CDC42BPA (IntAct/BioGRID) [PMID 23414517]; CEBPG (BioGRID) [PMID 33961781]; CEP170 (IntAct/BioGRID) [PMID 23414517, 26186194, 28514442]; CEP170P1 (IntAct/BioGRID) [PMID 20360068, 26496610, 33961781]; CMYA5 (IntAct/BioGRID) [PMID 23414517]; CNGA4 (BioGRID) [PMID 33961781]; COG6 (IntAct/BioGRID) [PMID 28514442, 33961781]; COG7 (BioGRID) [PMID 33961781]; COPS4 (BioGRID) [PMID 21102408]; CSNK1D (HPRD) [PMID 17101137]; DDR1 (IntAct/BioGRID/HPRD) [PMID 16169070]; DENND1C (IntAct/BioGRID) [PMID 32296183]; DES (IntAct/BioGRID) [PMID 23414517]; DNAJC5 (BioGRID) [PMID 33957083]; DNM2 (IntAct/BioGRID) [PMID 23414517]; DOCK9 (IntAct/BioGRID) [PMID 23414517]; DST (IntAct/BioGRID) [PMID 23414517]; DTNBP1 (BIND/IntAct/BioGRID/HPRD) [PMID 12191018, 15102850, 16448387, 22203680, 23414517, 26186194 and 4 more]; DYSF (IntAct/BioGRID) [PMID 23414517]; EBAG9 (BIND/HPRD) [PMID 15635093]; EEF1G (IntAct/BioGRID/HPRD) [PMID 16169070]; EGLN3 (BioGRID) [PMID 26972000]; ELP1 (IntAct/BioGRID/HPRD) [PMID 16169070, 23414517]; ENO3 (IntAct/BioGRID) [PMID 23414517]; ENTHD1 (IntAct/BioGRID) [PMID 32296183, 33961781].
SNAPIN interacts with EXOC1 (IntAct/BioGRID) [PMID 23414517, 28514442, 31413325, 33961781]; EXOC7 (IntAct/BioGRID) [PMID 32296183]; FAM114A1 (IntAct/BioGRID) [PMID 23414517]; FSD2 (IntAct/BioGRID) [PMID 32296183]; GPRASP1 (BioGRID/HPRD) [PMID 16169070]; GRIK1 (IntAct) [PMID 35914814]; HAP1 (IntAct/BioGRID/HPRD) [PMID 16169070]; HERC2 (BioGRID) [PMID 25476789]; HMGB2 (IntAct/BioGRID) [PMID 31694235]; IFITM1 (BioGRID) [PMID 34709727]; IFITM3 (BioGRID) [PMID 34709727]; IKBIP (IntAct/BioGRID) [PMID 28514442, 32296183]; IMMT (IntAct/BioGRID/HPRD) [PMID 16169070]; INSYN1 (IntAct/BioGRID) [PMID 32296183, 33961781]; ITGB2 (IntAct) [PMID 17702749]; KANK2 (IntAct/BioGRID) [PMID 32296183]; KAT5 (IntAct/BioGRID/HPRD) [PMID 16169070]; KAT7 (IntAct/BioGRID/HPRD) [PMID 16169070]; KIF5C (IntAct/BioGRID/HPRD) [PMID 16169070]; KLC1 (IntAct/BioGRID) [PMID 28514442, 33961781]; KPNB1 (IntAct/BioGRID) [PMID 23414517]; KRT10 (BioGRID) [PMID 23414517]; KRT15 (IntAct/BioGRID) [PMID 32296183]; KRT16 (IntAct/BioGRID) [PMID 32296183]; KRT17 (IntAct/BioGRID) [PMID 23414517].
SNAPIN interacts with KRT19 (IntAct/BioGRID) [PMID 32296183, 34079125]; KRT20 (IntAct/BioGRID) [PMID 32296183]; KRT23 (BioGRID) [PMID 33961781]; KRT24 (IntAct/BioGRID) [PMID 32296183]; KRT26 (IntAct/BioGRID) [PMID 32296183]; KRT27 (IntAct/BioGRID) [PMID 32296183, 33961781]; KTN1 (BioGRID) [PMID 23414517]; KXD1 (BioGRID) [PMID 33961781]; LAMA2 (IntAct/BioGRID) [PMID 23414517]; LAMC1 (IntAct/BioGRID/HPRD) [PMID 16169070, 23414517]; LAMP2 (BioGRID) [PMID 34079125]; LAMP3 (BioGRID) [PMID 34079125]; LAMTOR1 (BioGRID) [PMID 33961781, 34079125]; LAMTOR3 (BioGRID) [PMID 33961781]; LAMTOR4 (BioGRID) [PMID 33961781]; LAMTOR5 (BioGRID) [PMID 33961781]; LMNB1 (IntAct/BioGRID) [PMID 32296183]; LRP12 (IntAct/HPRD) [PMID 12809483]; LRRK2 (IntAct) [PMID 23949442]; MACF1 (IntAct/BioGRID) [PMID 23414517]; MAPK14 (IntAct/BioGRID) [PMID 18230642, 18624398]; MARCKS (BioGRID) [PMID 34079125]; MET (HPRD) [PMID 15546961]; MORC3 (IntAct) [PMID 35914814]; MTNR1A (IntAct/BioGRID) [PMID 26514267].
SNAPIN interacts with MYH14 (IntAct/BioGRID) [PMID 23414517]; MYH3 (IntAct/BioGRID) [PMID 23414517]; MYH7 (IntAct/BioGRID) [PMID 23414517]; MYPOP (BioGRID) [PMID 33961781]; NECAB2 (IntAct/BioGRID) [PMID 32296183]; NEDD9 (IntAct/BioGRID) [PMID 23414517]; NME7 (IntAct/BioGRID) [PMID 32296183]; NUP62 (BioGRID) [PMID 33961781]; NUP62CL (IntAct/BioGRID) [PMID 32296183]; ODAD3 (IntAct/BioGRID) [PMID 26186194, 28514442, 33961781]; PCYT1A (IntAct/BioGRID) [PMID 32296183]; PLAC9 (IntAct/BioGRID) [PMID 32296183]; PLEC (IntAct/BioGRID) [PMID 23414517]; PRKACA (HPRD) [PMID 11283605]; PTP4A2 (BioGRID) [PMID 36300783]; RAB2A (BioGRID) [PMID 34079125]; RAB7A (BioGRID) [PMID 34432599]; RAB9A (IntAct/BioGRID) [PMID 29568061, 34079125]; RABEP1 (IntAct/BioGRID) [PMID 23414517]; RABGEF1 (IntAct/BioGRID) [PMID 23414517, 32296183]; RETREG1 (IntAct/BioGRID) [PMID 23414517]; RGS7 (BioGRID/HPRD) [PMID 12659861]; RHOD (BioGRID) [PMID 31871319]; RNF13 (BioGRID) [PMID 22890573]; S100P (BioGRID) [PMID 33961781].
SNAPIN interacts with SCLT1 (IntAct/BioGRID) [PMID 26638075]; SCOC (IntAct/BioGRID) [PMID 28514442, 33961781]; SHBG (BIND/HPRD) [PMID 15862967]; SKA1 (IntAct/BioGRID) [PMID 32296183]; SLC14A2 (IntAct) [PMID 17702749]; SLC17A2 (HPRD) [PMID 16169070]; SMAD2 (BIND/IntAct/BioGRID/HPRD) [PMID 15231748]; SMG1 (IntAct/BioGRID) [PMID 23414517]; SNAP23 (BIND/BioGRID/HPRD) [PMID 12877659, 15635093]; SNAP25 (BIND/IntAct/BioGRID/HPRD) [PMID 10195194, 15635093, 22890573, 23949442]; SPAG5 (IntAct/BioGRID) [PMID 16169070]; SPP1 (BioGRID) [PMID 22779921]; SPTB (IntAct/BioGRID) [PMID 23414517]; SPTBN1 (IntAct/BioGRID) [PMID 23414517]; ST7 (BioGRID) [PMID 12809483]; SYBU (IntAct/BioGRID) [PMID 28514442]; TCAP (BioGRID) [PMID 23414517]; TCP10L (IntAct/BioGRID) [PMID 28514442, 33961781]; TEX35 (IntAct/BioGRID) [PMID 26186194, 28514442, 33961781]; TFIP11 (IntAct/BioGRID) [PMID 32296183]; TGOLN2 (IntAct/BioGRID) [PMID 29568061]; TMEM171 (IntAct/BioGRID) [PMID 26186194, 28514442, 33961781]; TOMM70 (IntAct/BioGRID) [PMID 23414517]; TOR1A (BioGRID) [PMID 21102408]; TPM1 (IntAct/BioGRID) [PMID 23414517].
SNAPIN interacts with TPM2 (IntAct/BioGRID) [PMID 23414517, 32296183]; TPM3 (IntAct/BioGRID) [PMID 32296183]; TPM4 (IntAct/BioGRID) [PMID 32296183]; TRAK2 (IntAct/BioGRID) [PMID 28514442]; TRIM63 (IntAct/BioGRID) [PMID 23414517]; TRIM69 (IntAct/BioGRID) [PMID 28514442, 33961781]; TRIML2 (IntAct/BioGRID) [PMID 28514442]; TRPV1 (BioGRID) [PMID 15066994]; TSG101 (IntAct/BioGRID) [PMID 32296183]; TSKS (IntAct/BioGRID) [PMID 28514442, 33961781]; VOPP1 (IntAct) [PMID 16169070]; WASHC3 (IntAct/BioGRID) [PMID 32296183]; WHAMMP3 (BioGRID) [PMID 33961781]; YWHAE (IntAct/BioGRID) [PMID 23414517]; YWHAZ (IntAct/BioGRID) [PMID 23414517]; ZRANB1 (BioGRID) [PMID 35944360].
SNAPIN is in a complex with AP3B1 (CORUM) [PMID 16837549]; AP3B2 (CORUM) [PMID 16837549]; AP3D1 (CORUM) [PMID 16837549]; AP3M1 (CORUM) [PMID 16837549]; AP3M2 (CORUM) [PMID 16837549]; AP3S1 (CORUM) [PMID 16837549]; AP3S2 (CORUM) [PMID 16837549]; BLOC1S1 (IntAct/CORUM) [PMID 14681455, 15102850, 16837549, 22203680, 25898167]; BLOC1S2 (IntAct/CORUM) [PMID 14681455, 15102850, 16837549, 22203680, 25898167]; BLOC1S3 (IntAct/CORUM) [PMID 14681455, 15102850, 16837549, 22203680]; BLOC1S4 (IntAct/CORUM) [PMID 14681455, 15102850, 16837549, 22203680]; BLOC1S5 (IntAct/CORUM) [PMID 14681455, 15102850, 16837549, 22203680]; BLOC1S6 (IntAct/CORUM) [PMID 14681455, 15102850, 16837549, 22203680]; BORCS5 (IntAct/CORUM) [PMID 14681455, 25898167]; BORCS6 (IntAct/CORUM) [PMID 14681455, 25898167]; BORCS7 (IntAct/CORUM) [PMID 14681455, 25898167]; BORCS8 (IntAct/CORUM) [PMID 14681455, 25898167]; DTNBP1 (IntAct/CORUM) [PMID 14681455, 15102850, 16837549, 22203680]; HPS3 (CORUM) [PMID 16837549]; HPS5 (CORUM) [PMID 16837549]; HPS6 (CORUM) [PMID 16837549]; KXD1 (IntAct/CORUM) [PMID 14681455, 25898167].